Organism: Mus musculus
Source: MSigDB 2026.2.Mm, Reactome pathways

Members (59):
Psmc3 Psmd8 Ctnna1 Rack1 Acta1 Psma7 Cbll1 Psma4 Src Psmd7 Psma1 Actc1 Eps15 Psmb6 Psmd2 Psma5 Fyn Acta2 Uba52rt Ctsl Ubb Psmd3 Psmd12 Actg1 Mdm2
Rps27a Psmc5 Ctss Psmd14 Ctsb Ctnnd1 Banp Psmd6 Psmb7 Ctnnb1 Adrm1 Actg2 Psmb1 Mtbp Ubc Psmc6 Actb Psmc2 Uba52 Psmb2 Psma2 Psmc4 Psmd1 Vcl Psmb4
Psmd11 Psma3 Psmb3 Psmb5 Psma6 Jup Psmd13 Psmc1 Dnm2

Gene list: REACTOME_REGULATION_OF_CDH1_FUNCTION
Regulation of CDH1 Function
Exact source: R-MMU-9764561
